# MP_INCREASED_SERTOLI_CELL_NUMBER

Organism: Mus musculus
Source: MSigDB 2026.2.Mm, Mammalian Phenotype Ontology

increased number of the supporting cells of the seminiferous tubules that create the blood-testes barrier and enable spermatogenesis

Members (6):
- Brip1 (BRCA1 interacting protein C-terminal helicase 1)
- Fancb (Fanconi anemia, complementation group B)
- H3f4 (H3.4 histone, cluster member)
- Mex3b (mex3 RNA binding family member B)
- Safb2 (scaffold attachment factor B2)
- Tsc22d3 (TSC22 domain family, member 3)

Exact source: MP:0002776
